# negative regulation of tumor necrosis factor production

Organism: Rattus norvegicus
Source: Gene Ontology annotations
Aspect: biological process
Evidence codes: IBA biological aspect of ancestor; IDA direct assay; IEA electronic annotation; IGI genetic interaction; IMP mutant phenotype; ISO sequence orthology; ISS sequence or structural similarity

Any process that stops, prevents, or reduces the frequency, rate, or extent of tumor necrosis factor production.

Genes annotated directly (28):
- Arg2 (arginase 2): involved in, IBA; ISO
- Bpi (bactericidal/permeability-increasing protein): involved in, IBA; ISO
- C5ar2 (complement C5a receptor 2): involved in, ISS; ISO
- Chrna7 (cholinergic receptor nicotinic alpha 7 subunit): acts upstream of or within, ISO | involved in, ISS; ISO
- Clec4a (C-type lectin domain family 4, member A): involved in, ISS
- Errfi1 (ERBB receptor feedback inhibitor 1): involved in, IMP PMID:19204184
- Fxr1 (FMR1 autosomal homolog 1): involved in, ISS; ISO
- Gas6 (growth arrest specific 6): involved in, ISS; IEA; ISO
- Gdnf (glial cell derived neurotrophic factor): involved in, IMP PMID:32428552
- Ghrl (ghrelin and obestatin prepropeptide): involved in, IDA PMID:19620309; ISS; IEA; ISO
- Ghsr (growth hormone secretagogue receptor): involved in, IMP PMID:17911350; ISS; IEA; ISO
- Gstp1 (glutathione S-transferase pi 1): involved in, ISS; IEA; ISO
- H19 (H19 imprinted maternally expressed transcript): involved in, IMP PMID:27796346
- Hdac3 (histone deacetylase 3): involved in, IMP PMID:22772764
- Il10 (interleukin 10): acts upstream of or within, ISO | involved in, IDA PMID:17017555; IEA
- Mir132 (microRNA 132): involved in, IGI with RNAcentral:URS0000028BB8_10116 (part of negative regulation of cellular response to oxidative stress) PMID:29207094; IGI with RNAcentral:URS00006054DA_10116 (part of negative regulation of cellular response to oxidative stress) PMID:29207094
- Mir140 (microRNA 140): acts upstream of, ISO | involved in, IMP PMID:31376096; IMP PMID:32519270
- Mir154 (microRNA 154): involved in, IMP PMID:31746418
- Mir181c (microRNA 181c): acts upstream of, IDA (occurs in colon) PMID:31172560
- Mir494 (microRNA 494): involved in, IDA PMID:30783439
- Nfkbil1 (NFKB inhibitor like 1): involved in, ISS; IEA; ISO
- Ptger2 (prostaglandin E receptor 2): involved in, IDA PMID:15560120
- Ptger4 (prostaglandin E receptor 4): involved in, IDA PMID:15560120
- Rad21 (RAD21 cohesin complex component): involved in, IMP PMID:36538854
- Sirt1 (sirtuin 1): involved in, IMP PMID:19299582
- Syt11 (synaptotagmin 11): involved in, ISS; ISO
- Tspo (translocator protein): involved in, IDA PMID:14678758
- Zc3h12a (zinc finger CCCH type containing 12A): acts upstream of, ISO | involved in, ISS; IEA; ISO

Genes annotated directly: involved in, IEA; ISO (13):
Akap8, Elf4, Gpnmb, Il27ra, Ilrun, Irak3, Mc1r, Nlrc3, Rara, Slamf1, Thbs1, Tlr6, Tnfaip3

Genes annotated directly: acts upstream of or within, ISO (10):
Acp5, Axl, Bcl3, Flt3, Foxp3, Gpr18, Hsf1, Nod2, Twist1, Twist2

Genes annotated directly: involved in, ISO (30):
Adipoq, Arrb2, Cactin, Cd24, Cd33, Cidea, Clec4a3, Cx3cl1, Havcr2, Igf1, Il4, Lbp, Lgals5, Lilrb4, Mir125b1, Mir125b2, Mir130a, Mir181a-1, Mir181a2, Mir488, Nr1h4, Orm1, Pomc, Ptpn22, Ptpn6,
Selenos, Sirpa, Tlr4, Trem2, Vsir

Genes annotated directly: acts upstream of, ISO (8):
Mir98, Dicer1, Mir185, Mir101a, Mir105, Mir708, Mir101-2, Mir204

Identifier: GO:0032720
Synonyms: down regulation of tumor necrosis factor production; down-regulation of tumor necrosis factor production; downregulation of tumor necrosis factor production; negative regulation TNF production; negative regulation TNF-alpha production; negative regulation tumor necrosis factor-alpha production
Parent terms: is a regulation of tumor necrosis factor production; is a negative regulation of tumor necrosis factor superfamily cytokine production
Regulates: negatively regulates tumor necrosis factor production
